Conventional dendritic cell 2(cDC2), Bronchoalveolar lavage
Homo sapiens, CellMarker 2.0

Papers: Circuits between infected macrophages and T cells in SARS-CoV-2 pneumonia. Nature 2021 (PMID 33429418)
Tissue: Bronchoalveolar lavage
Condition: normal

Marker genes (1):
- CD1C (CD1c molecule): experiment (PMID 33429418)
